GO term: proteasome binding
Species: Gallus gallus
Database: Gene Ontology annotations
Description: Binding to a proteasome, a large multisubunit protein complex that catalyzes protein degradation.
Identifier: GO:0070628
Parent terms: is a protein-containing complex binding
Aspect: molecular function
Evidence codes: IBA biological aspect of ancestor; IEA electronic annotation; ISS sequence or structural similarity

Genes annotated directly (4):
- RAD23A (RAD23 homolog A, nucleotide excision repair protein): enables, IBA
- RAD23B (RAD23 homolog B, nucleotide excision repair protein): enables, IBA
- UBAC1 (UBA domain containing 1): enables, IEA; ISS
- USP14 (ubiquitin specific peptidase 14): enables, IBA; IEA

Genes annotated directly: enables, IEA (9):
- ECPAS (Ecm29 proteasome adaptor and scaffold)
- PSME4 (proteasome activator subunit 4)
- SACS (sacsin molecular chaperone)
- USP13 (ubiquitin specific peptidase 13)
- ADRM1 (adhesion regulating molecule 1)
- UCHL5 (ubiquitin C-terminal hydrolase L5)
- PSMD14 (proteasome 26S subunit, non-ATPase 14)
- PSMF1 (proteasome inhibitor subunit 1)
- ZFAND1 (zinc finger AN1-type containing 1)
